microRNA set: positive regulation of neuron apoptotic process
Species: Mus musculus
Database: miEAA, miRPathDB GO Biological process mature

microRNAs (1):
- mmu-miR-2861
